cellular response to gonadotropin-releasing hormone (GO:0097211)
Homo sapiens, miEAA, GO Annotations indirect mature

microRNAs (18):
hsa-miR-548aj-3p, hsa-miR-16-5p, hsa-miR-548d-3p, hsa-miR-6835-3p, hsa-miR-548h-3p, hsa-miR-374a-3p, hsa-miR-548ah-3p, hsa-miR-2115-3p, hsa-miR-548ae-3p, hsa-miR-548bb-3p, hsa-miR-548e-5p, hsa-miR-548ac, hsa-miR-548x-3p, hsa-miR-548am-3p, hsa-miR-361-5p, hsa-miR-548z, hsa-miR-548j-3p, hsa-miR-548aq-3p
